Organism: Homo sapiens
Source: SMPDB, Enrichment Map gene sets

Genes (47):
ABCC8, ABCC9, ADRB1, ALG10B, ATP1A1, ATP1A2, ATP1A3, ATP1A4, ATP1B1, ATP1B2, ATP1B3, ATP1B4, ATP2A2, CACNA1C, CACNA1G, CACNA1H, CACNA2D2, CACNB1, CHRM2, DLG1, FXYD2, HCN4, KCNA5, KCND3, KCNE1,
KCNE2, KCNH2, KCNIP2, KCNJ11, KCNJ2, KCNJ3, KCNJ4, KCNJ5, KCNJ8, KCNK1, KCNQ1, PLN, PRKACA, PRKAR1A, RYR2, SCN5A, SLC8A1, SNTA1, SNTB1, SNTB2, TPM1, TPM2

Pathway: Propranolol Action Pathway
Identifier: SMP0000307
